# sphingolipid delta-4 desaturase activity

Organism: Candida dubliniensis CD36
Source: Gene Ontology annotations
Aspect: molecular function
Evidence codes: IEA electronic annotation

Catalysis of the reaction: an N-acylsphinganine + 2 Fe(II)-[cytochrome b5] + O2 + 2 H+ = an N-acylsphing-4-enine + 2 Fe(III)-[cytochrome b5] + 2 H2O.

Genes annotated directly (2):
- DES1 (Des1p): enables, IEA
- SUR2 (sphingosine hydroxylase): enables, IEA

Identifier: GO:0042284
Synonyms: delta-4 sphingolipid desaturase activity
Parent terms: is a oxidoreductase activity, acting on paired donors, with oxidation of a pair of donors resulting in the reduction of molecular oxygen to two molecules of water
